Cell type: seed coat, seed
Species: Oryza sativa
Database: Plant Cell Marker DataBase
Plant Ontology: PO:0009088
Tissue: seed

Markers, experimental evidence (3):
- LOC9271694 (polycomb group protein FIE1-like): PMID 27133784
- LOC_Os02g33110: PMID 18713381
- LOC_Os03g25350: PMID 26398804
